P04391 Oxytocin receptor mediated signaling pathway
Rattus norvegicus, miEAA, miRWalk Pathways mature

microRNAs (4):
rno-miR-128-3p, rno-miR-146a-5p, rno-miR-290, rno-miR-328a-3p
